# BHT-101

Organism: Homo sapiens
Source: Harmonizome dataset Sanger Dependency Map Cancer Cell Line Proteomics
Set type: cell line
Association: gene-cell line associations by differential expression of genes across cell lines
Measurement: protein expression by mass spectrometry

cell line derived from Thyroid Gland Carcinoma Metastasis (Cell Model Passports, SIDM00987)

Higher abundance (98):
- SHMT2 (serine hydroxymethyltransferase 2)
- PLXND1 (plexin D1)
- NDUFAF3 (NADH:ubiquinone oxidoreductase complex assembly factor 3)
- STAM (signal transducing adaptor molecule)
- GMPR (guanosine monophosphate reductase)
- NDUFB4 (NADH:ubiquinone oxidoreductase subunit B4)
- BCAP31 (B cell receptor associated protein 31)
- CRYZ (crystallin zeta)
- TMEM65 (transmembrane protein 65)
- MMS19 (MMS19 cytosolic iron-sulfur assembly component)
- VDAC1 (voltage dependent anion channel 1)
- MRPS35 (mitochondrial ribosomal protein S35)
- NDUFA10 (NADH:ubiquinone oxidoreductase subunit A10)
- PON2 (paraoxonase 2)
- CD109 (CD109 molecule)
- PPP4R2 (protein phosphatase 4 regulatory subunit 2)
- UTP14A (UTP14A small subunit processome component)
- ITSN2 (intersectin 2)
- PHF6 (PHD finger protein 6)
- SUN5 (Sad1 and UNC84 domain containing 5)
- ASPH (aspartate beta-hydroxylase)
- NOC4L (nucleolar complex associated 4 homolog)
- SSBP1 (single stranded DNA binding protein 1)
- NDUFS2 (NADH:ubiquinone oxidoreductase core subunit S2)
- NDUFS3 (NADH:ubiquinone oxidoreductase core subunit S3)
- PMPCB (peptidase, mitochondrial processing subunit beta)
- MRPL30 (mitochondrial ribosomal protein L30)
- WDR46 (WD repeat domain 46)
- MECP2 (methyl-CpG binding protein 2)
- ZGPAT (zinc finger CCCH-type and G-patch domain containing)
- MRPL13 (mitochondrial ribosomal protein L13)
- NOM1 (nucleolar protein with MIF4G domain 1)
- CHD6 (chromodomain helicase DNA binding protein 6)
- CEP57 (centrosomal protein 57)
- ZC3H18 (zinc finger CCCH-type containing 18)
- AIFM1 (apoptosis inducing factor mitochondria associated 1)
- DDX54 (DEAD-box helicase 54)
- RRP12 (ribosomal RNA processing 12 homolog)
- CAMSAP3 (calmodulin regulated spectrin associated protein family member 3)
- MPHOSPH10 (M-phase phosphoprotein 10)
- PPIP5K2 (diphosphoinositol pentakisphosphate kinase 2)
- METTL15 (methyltransferase 15, mitochondrial 12S rRNA N4-cytidine)
- MRPL9 (mitochondrial ribosomal protein L9)
- RRS1 (regulator of ribosome synthesis 1)
- MRPS18B (mitochondrial ribosomal protein S18B)
- SLC4A7 (solute carrier family 4 member 7)
- SLC25A22 (solute carrier family 25 member 22)
- NHP2 (NHP2 ribonucleoprotein)
- TFAP4 (transcription factor AP-4)
- ATP2B3 (ATPase plasma membrane Ca2+ transporting 3)
- SCARB1 (scavenger receptor class B member 1)
- RPF1 (ribosome production factor 1 homolog)
- MRPL57 (mitochondrial ribosomal protein L57)
- ANTXR2 (ANTXR cell adhesion molecule 2)
- MTHFD1L (methylenetetrahydrofolate dehydrogenase (NADP+ dependent) 1 like)
- MRPL11 (mitochondrial ribosomal protein L11)
- SLC9A6 (solute carrier family 9 member A6)
- MDC1 (mediator of DNA damage checkpoint 1)
- ADAMTS12 (ADAM metallopeptidase with thrombospondin type 1 motif 12)
- LGALS4 (galectin 4)
- SDHB (succinate dehydrogenase complex iron sulfur subunit B)
- ECE1 (endothelin converting enzyme 1)
- EMD (emerin)
- MRPS22 (mitochondrial ribosomal protein S22)
- MPI (mannose phosphate isomerase)
- MRPS28 (mitochondrial ribosomal protein S28)
- PRKDC (protein kinase, DNA-activated, catalytic subunit)
- ITGA1 (integrin subunit alpha 1)
- TXLNG (taxilin gamma)
- CD99L2 (CD99 molecule like 2)
- PGAM5 (PGAM family member 5, mitochondrial serine/threonine protein phosphatase)
- FNBP1L (formin binding protein 1 like)
- ACSF2 (acyl-CoA synthetase family member 2)
- ARK2N (arkadia (RNF111) N-terminal like PKA signaling regulator 2N)
- RXRB (retinoid X receptor beta)
- DDX21 (DExD-box helicase 21)
- FBLL1 (fibrillarin like rRNA 2'-O-methyltransferase 1)
- LYAR (Ly1 antibody reactive)
- RPF2 (ribosome production factor 2 homolog)
- HSPA9 (heat shock protein family A (Hsp70) member 9)
- NDUFB9 (NADH:ubiquinone oxidoreductase subunit B9)
- NDUFAF2 (NADH:ubiquinone oxidoreductase complex assembly factor 2)
- SOD1 (superoxide dismutase 1)
- HNRNPA2B1 (heterogeneous nuclear ribonucleoprotein A2/B1)
- GSPT2 (G1 to S phase transition 2)
- L1CAM (L1 cell adhesion molecule)
- PODXL (podocalyxin like)
- RBM28 (RNA binding motif protein 28)
- HMGCS1 (3-hydroxy-3-methylglutaryl-CoA synthase 1)
- PFKL (phosphofructokinase, liver type)
- EEIG2 (EEIG family member 2)
- STARD9 (StAR related lipid transfer domain containing 9)
- NOP14 (NOP14 nucleolar protein)
- MRPS25 (mitochondrial ribosomal protein S25)
- MBLAC2 (metallo-beta-lactamase domain containing 2)
- CD151 (CD151 molecule (Raph blood group))
- AFAP1 (actin filament associated protein 1)
- AGK (acylglycerol kinase)

Lower abundance (99):
EDC4, SPDL1, ZPR1, ABCB8, HABP4, RNA5SP229, POM121C, HSPA13, PLCB3, PRPS2, CNTLN, MIR3910-2, ELMO2, C1orf52, SAAL1, PELO, WIPF2, SLC4A1AP, DNAJB1, HSPA6, ABCF3, COG5, DNAJC2, RUFY1, NLGN1,
TAF12, CIAPIN1, GALNT3, RNASEH2C, KIF5B, NELFA, NENF, MAD2L1, PHF23, GRB10, LOC442389, UMPS, RBBP6, ADK, TK1, EPS15L1, LCP2, KLC2, LTV1, ARHGAP17, ISYNA1, EIF3E, SWAP70, PTPN23, SHCBP1,
HSPBP1, TXLNA, MPC2, SUMF1, C19orf47, EIF2B4, EXOC1, DCTPP1, OLA1, HSPA14, CDK5, ATP6V1E1, PPP1R12BP1, PRPS1, SEPHS1, PRRC1, BPNT1, VANGL1, GINS4, ARHGAP18, CRIPT, ARFGAP2, TMEM131, AP1B1, PRKAR1A,
EML6, RGS19, RPS15, NIF3L1, IST1, AGL, PFKM, SHPK, CEP104, LAMC3, MRI1, MTOR, BRAT1, LANCL1, NRBP1, PPP6R1, KIAA1671, LLGL2, BABAM1, GAN, PRMT3, ILKAP, CDKN2AIP, DAGLB

Link: https://cellmodelpassports.sanger.ac.uk/passports/SIDM00987
